MREG (Homo sapiens): relations recorded in curated interaction databases

MREG interacts with BHMT (BioGRID) [PMID 26186194, 33961781]; CFTR (IntAct) [PMID 35156780]; CPSF7 (BioGRID) [PMID 34133714]; EIF1AD (IntAct/BioGRID) [PMID 32296183]; FGFR1 (IntAct/BioGRID) [PMID 26186194, 28514442]; HNF4A (BIND) [PMID 14988562]; HNRNPLL (BioGRID) [PMID 34133714]; HSP90AB4P (IntAct/BioGRID) [PMID 26186194, 28514442, 33961781]; MAP1LC3A (BioGRID) [PMID 25301234]; PTPN1 (IntAct/BioGRID) [PMID 26496610]; PUF60 (BioGRID) [PMID 34133714]; SPAG9 (IntAct/BioGRID) [PMID 26186194, 28514442, 33961781]; TOR1AIP1 (IntAct/BioGRID) [PMID 26496610]; TRIM25 (BioGRID) [PMID 29117863]; UBA5 (IntAct/BioGRID) [PMID 26186194, 28514442, 33961781]; WDR44 (BioGRID) [PMID 26186194, 33961781].